Relations of Homo sapiens CAPN1 in curated interaction databases, through Pathway Commons

CAPN1 interacts with ACLY (BioGRID) [PMID 35831314]; ACTC1 (BIND/BioGRID/HPRD) [PMID 12358155]; ACTN2 (BIND/BioGRID/HPRD) [PMID 12358155]; AGR2 (BioGRID) [PMID 30575818]; AIMP2 (BioGRID) [PMID 35831314]; AKT1 (BioGRID) [PMID 24462114]; ANKRD17 (IntAct/BioGRID) [PMID 26496610]; APBB1 (IntAct) [PMID 24284412]; APP (IntAct) [PMID 32814053]; ARF6 (HPRD) [PMID 16737952]; ARRB2 (IntAct/BioGRID) [PMID 17620599]; ASS1 (BioGRID) [PMID 22863883]; ATG5 (BioGRID) [PMID 16998475]; ATP6V1A (BioGRID) [PMID 26344197]; ATXN3 (BioGRID) [PMID 28334907]; BAD (IntAct) [PMID 32814053]; BAG3 (BioGRID) [PMID 23824909]; BAX (BIND) [PMID 16094403]; BCAR1 (IntAct) [PMID 28007913]; BCCIP (BioGRID) [PMID 22863883]; BCL2A1 (BIND) [PMID 16094403]; BCL2L1 (HPRD) [PMID 12000759]; BID (HPRD) [PMID 12000759]; BIRC6 (BioGRID) [PMID 33961781]; BRD4 (BioGRID) [PMID 30554943].
CAPN1 interacts with BZW2 (BioGRID) [PMID 22863883]; CAP1 (BioGRID) [PMID 35831314]; CAPN2 (IntAct/BioGRID) [PMID 28514442, 33961781]; CAPN8 (IntAct/BioGRID) [PMID 28514442, 33961781]; CAPNS1 (BIND/IntAct/BioGRID/HPRD) [PMID 12358155, 12591934, 19712109, 26496610, 28514442, 33961781]; CAPNS2 (IntAct/BioGRID) [PMID 26186194, 28514442, 33961781]; CARS2 (IntAct/BioGRID) [PMID 26496610]; CASP14 (HPRD) [PMID 12200134]; CASP7 (BioGRID) [PMID 22863883]; CAST (IntAct/BioGRID/HPRD) [PMID 12684003, 20679491, 26496610, 28514442, 33961781]; CAV1 (IntAct/BioGRID) [PMID 31980649]; CBL (HPRD) [PMID 8695851]; CD109 (IntAct/BioGRID) [PMID 28514442, 33961781]; CD274 (BioGRID) [PMID 32941674]; CD40LG (BIND) [PMID 16094403]; CD99L2 (IntAct/BioGRID) [PMID 28514442, 33961781]; CDK5R1 (HPRD) [PMID 10830966]; CEP164 (IntAct/BioGRID) [PMID 26638075]; CFTR (IntAct) [PMID 31324722, 36012204]; CLEC4G (IntAct/BioGRID) [PMID 18230642, 18624398]; CMPK1 (IntAct) [PMID 32814053]; CNDP2 (BioGRID) [PMID 22863883]; COG1 (IntAct/BioGRID) [PMID 26496610]; COL1A1 (BIND/BioGRID/HPRD) [PMID 12358155]; COL3A1 (BIND/HPRD) [PMID 12358155].
CAPN1 interacts with CREG1 (BIND/BioGRID/HPRD) [PMID 12358155]; CTSC (BIND/BioGRID/HPRD) [PMID 12358155]; CUL3 (BioGRID) [PMID 35831314]; CUL5 (BioGRID) [PMID 35831314]; DARS1 (BioGRID) [PMID 35831314]; DES (BIND/BioGRID/HPRD) [PMID 12358155]; DPF2 (BioGRID) [PMID 28533407]; DPYSL2 (BioGRID) [PMID 35831314]; ECHS1 (BIND/BioGRID/HPRD) [PMID 12358155, 22863883]; ECT2 (BioGRID) [PMID 22990118]; EDEM1 (BioGRID) [PMID 32423001]; EEF2 (BioGRID) [PMID 22863883]; EIF2A (BioGRID) [PMID 26344197]; EIF4E (BioGRID) [PMID 22863883]; EIF6 (BioGRID) [PMID 22863883]; EP300 (BioGRID) [PMID 30110629]; EPPK1 (BioGRID) [PMID 35831314]; EPRS1 (BioGRID) [PMID 35831314]; ERO1A (BioGRID) [PMID 35831314]; ESR2 (BioGRID) [PMID 29509190]; EZR (IntAct) [PMID 22805611]; F2R (IntAct/BioGRID/HPRD) [PMID 10978167, 25241761]; F2RL1 (HPRD) [PMID 10978167]; FANCA (BioGRID) [PMID 20518497]; FANCC (BioGRID) [PMID 20518497].
CAPN1 interacts with FANCG (BioGRID) [PMID 20518497]; FBXL12 (BioGRID) [PMID 26124079]; FHL2 (BIND/BioGRID/HPRD) [PMID 12358155]; FN1 (BioGRID) [PMID 19738201]; FNTA (IntAct/BioGRID) [PMID 28514442, 33961781]; FNTB (IntAct/BioGRID) [PMID 26186194, 28514442, 33961781]; G6PD (BioGRID) [PMID 22863883, 35831314]; GARS1 (BioGRID) [PMID 35831314]; GAS2 (BioGRID) [PMID 20679491]; GBP2 (BioGRID) [PMID 22863883]; GINS2 (BioGRID) [PMID 22863883]; GINS3 (BioGRID) [PMID 22863883]; GLA (BioGRID) [PMID 22863883]; GLS (BioGRID) [PMID 22863883]; GNG12 (HPRD) [PMID 7493986]; GNS (BioGRID) [PMID 22863883]; GPT (BIND/BioGRID/HPRD) [PMID 12358155]; GRIN2B (IntAct/BioGRID/HPRD) [PMID 10846184, 25241761]; GSK3B (BioGRID) [PMID 30711629]; GSTO1 (BioGRID) [PMID 26344197]; HIF1A (BioGRID) [PMID 19458911]; HNRNPD (BioGRID) [PMID 15231747]; HNRNPL (BioGRID) [PMID 28611215]; HNRNPR (BioGRID) [PMID 26344197]; HSPA1A (BioGRID) [PMID 32687490].
CAPN1 interacts with HSPA1B (BioGRID) [PMID 32687490]; HSPA2 (BioGRID) [PMID 35831314]; HSPA7 (BioGRID) [PMID 32687490]; HSPA9 (BioGRID) [PMID 22863883]; HTRA4 (IntAct/BioGRID) [PMID 31470122]; IARS1 (BioGRID) [PMID 35831314]; IL1A (HPRD) [PMID 7499244]; INA (IntAct/BioGRID) [PMID 28514442, 33961781]; INPP4A (HPRD) [PMID 9110986]; ITGA4 (BioGRID) [PMID 22623428]; ITGB3 (HPRD) [PMID 7592818]; KATNA1 (IntAct/BioGRID) [PMID 26496610]; KNG1 (IntAct/BioGRID/HPRD) [PMID 3038169, 26186194, 28514442, 33961781]; KTN1 (IntAct/BioGRID) [PMID 28514442, 33961781]; LAMTOR1 (BIND/HPRD) [PMID 12358155]; LARS1 (BioGRID) [PMID 35831314]; LDHAL6B (BioGRID) [PMID 22863883]; LGALS3 (IntAct/BioGRID) [PMID 26186194, 28514442, 33961781]; LOXL2 (BioGRID) [PMID 31409639]; LRRK2 (IntAct) [PMID 31046837]; MAN2A1 (BioGRID) [PMID 26344197]; MAP2K1 (BioGRID) [PMID 27684187]; MAP4 (BioGRID) [PMID 33961781, 35271311]; MAPT (IntAct/BioGRID) [PMID 22535953, 35063084]; MARCHF5 (BioGRID) [PMID 34747980].
CAPN1 interacts with MARS1 (BioGRID) [PMID 35831314]; MAT2A (BioGRID) [PMID 35831314]; MAT2B (BioGRID) [PMID 35831314]; MCM2 (BioGRID) [PMID 25963833]; MPRIP (BioGRID) [PMID 33961781]; MSN (BioGRID) [PMID 35831314]; MTREX (BioGRID) [PMID 26344197]; MVD (BioGRID) [PMID 22863883]; MYBPC3 (BIND/BioGRID/HPRD) [PMID 12358155]; MYC (BioGRID) [PMID 29467282]; NDUFB7 (BioGRID) [PMID 12358155]; NEFM (IntAct/BioGRID) [PMID 28514442, 33961781]; NES (IntAct/BioGRID) [PMID 28514442]; NEURL4 (IntAct) [PMID 29426014]; NFE2L1 (BIND/BioGRID/HPRD) [PMID 12358155]; NFKBIA (BioGRID/HPRD) [PMID 10521480]; NHERF1 (BioGRID) [PMID 22863883]; NHLRC2 (BioGRID) [PMID 31594818]; NIT1 (BioGRID) [PMID 26344197]; NMT1 (BioGRID) [PMID 16530191]; NTRK1 (BioGRID) [PMID 25921289]; OPTN (IntAct) [PMID 32814053]; OR2A4 (BioGRID) [PMID 33961781]; PAK2 (BioGRID) [PMID 35831314]; PALB2 (BioGRID) [PMID 20518497].
CAPN1 interacts with PDIA3 (IntAct/BioGRID) [PMID 30021884]; PEPD (BioGRID) [PMID 22863883]; PFAS (BioGRID) [PMID 22863883]; POLA2 (IntAct/BioGRID) [PMID 26496610]; PPP1R10 (BioGRID) [PMID 33961781]; PPP2R2B (BioGRID) [PMID 33961781]; PPP4R3B (BioGRID) [PMID 22863883]; PRDM16 (BioGRID) [PMID 30462309]; PRKAR1A (BioGRID) [PMID 35831314]; PRKN (BioGRID) [PMID 35256949, 35509820]; PRMT5 (BIND/BioGRID/HPRD) [PMID 12358155]; PRRC2C (BioGRID) [PMID 33961781]; PSEN2 (BioGRID/HPRD) [PMID 9852298, 10677567]; PTGDS (BIND/BioGRID/HPRD) [PMID 12358155]; PTPN1 (IntAct) [PMID 9407132, 19712109]; QARS1 (BioGRID) [PMID 35831314]; RAD21 (BioGRID) [PMID 21876002, 22145905]; RAN (BioGRID) [PMID 35831314]; RAP1GDS1 (BioGRID) [PMID 22863883]; RBBP7 (BioGRID) [PMID 37689310]; RCAN1 (IntAct) [PMID 15935327]; RDX (BioGRID) [PMID 35831314]; RP9 (IntAct/BioGRID) [PMID 28514442, 33961781]; RPS6KA1 (BioGRID) [PMID 22863883]; SAFB (BioGRID) [PMID 33961781].
CAPN1 interacts with SH3BGR (BIND/BioGRID/HPRD) [PMID 12358155]; SHBG (BIND) [PMID 15862967]; SIRT7 (BioGRID) [PMID 22586326]; SLC22A1 (BioGRID) [PMID 31318583]; SLIT3 (BIND/BioGRID/HPRD) [PMID 12358155]; SOX2 (BioGRID) [PMID 34732716]; SPTAN1 (BioGRID/HPRD) [PMID 8993318]; SPTBN1 (HPRD) [PMID 9989581]; ST6GALNAC6 (BioGRID) [PMID 33961781]; STAT3 (IntAct/BioGRID) [PMID 21988832]; STAU1 (BioGRID) [PMID 36232890]; STX17 (BioGRID) [PMID 33961781]; SYNCRIP (BioGRID) [PMID 26344197, 35831314]; SYNE1 (BIND/HPRD) [PMID 12358155]; TBC1D22B (IntAct/BioGRID) [PMID 28514442, 33961781]; TGFB1 (BioGRID) [PMID 27684187]; TINAGL1 (BIND/BioGRID/HPRD) [PMID 12358155]; TIRAP (IntAct) [PMID 23023391]; TLE5 (BioGRID) [PMID 12358155]; TNIP2 (IntAct/BioGRID) [PMID 30561431]; TP53 (BioGRID/HPRD) [PMID 12432277, 23443559]; TRIM14 (BioGRID) [PMID 29053956]; TRIM28 (BioGRID) [PMID 29955894]; TRIM67 (BioGRID) [PMID 36215168]; TRIP12 (IntAct/BioGRID) [PMID 28514442, 33961781].
CAPN1 interacts with TRIP4 (BioGRID) [PMID 27684187]; TUFM (BioGRID) [PMID 35831314]; UFSP2 (BIND/HPRD) [PMID 12358155]; VCAM1 (IntAct/BioGRID) [PMID 19738201, 22623428]; VIM (BIND/IntAct/BioGRID/HPRD) [PMID 12358155, 28514442]; WDR33 (BioGRID) [PMID 33961781]; YAP1 (BioGRID) [PMID 27684187]; YWHAQ (BioGRID) [PMID 22863883]; ZC3H4 (BioGRID) [PMID 33961781]; ZIC1 (IntAct/BioGRID) [PMID 28514442]; ZRANB1 (BioGRID) [PMID 35944360].
CAPN1 is in a complex with CAPNS1 (IntAct/CORUM) [PMID 8886026, 9271093, 10639123, 14681455, 16411745, 21849499 and 2 more]; HSP90AB1 (CORUM) [PMID 25575026].